# topiramate

Organism: Homo sapiens
Source: DSigDB
Evidence: approved drug, PubChem bioassay activity

Targets (47):
- CA1 (carbonic anhydrase 1): Ki 0.25 uM
- CA11 (carbonic anhydrase 11 (inactive))
- CA12 (carbonic anhydrase 12): Ki 0.0038 uM; Ki 3.8 uM
- CA13 (carbonic anhydrase 13): Ki 0.047 uM
- CA14 (carbonic anhydrase 14): Ki 1.46 uM
- CA2 (carbonic anhydrase 2): Ki 0.005 uM; Ki 0.01 uM; Ki 0.0103 uM; Kd 0.0138 uM
- CA4 (carbonic anhydrase 4): Ki 4.9 uM
- CA5A (carbonic anhydrase 5A): Ki 0.0254 uM; Kd 0.0254 uM; Ki 0.063 uM
- CA5B (carbonic anhydrase 5B): Ki 0.0254 uM; Ki 0.03 uM; Ki 30.0 uM
- CA6 (carbonic anhydrase 6): Ki 0.045 uM
- CA7 (carbonic anhydrase 7): Ki 0.00087 uM; Ki 0.0009 uM
- CA9 (carbonic anhydrase 9): Ki 0.058 uM; Ki 1.59 uM
- GABRA1 (gamma-aminobutyric acid type A receptor subunit alpha1)
- GABRA2 (gamma-aminobutyric acid type A receptor subunit alpha2)
- GABRA3 (gamma-aminobutyric acid type A receptor subunit alpha3)
- GABRA4 (gamma-aminobutyric acid type A receptor subunit alpha4)
- GABRA5 (gamma-aminobutyric acid type A receptor subunit alpha5)
- GABRA6 (gamma-aminobutyric acid type A receptor subunit alpha6)
- GABRB1 (gamma-aminobutyric acid type A receptor subunit beta1)
- GABRB2 (gamma-aminobutyric acid type A receptor subunit beta2)
- GABRB3 (gamma-aminobutyric acid type A receptor subunit beta3)
- GABRD (gamma-aminobutyric acid type A receptor subunit delta)
- GABRE (gamma-aminobutyric acid type A receptor subunit epsilon)
- GABRG1 (gamma-aminobutyric acid type A receptor subunit gamma1)
- GABRG2 (gamma-aminobutyric acid type A receptor subunit gamma2)
- GABRG3 (gamma-aminobutyric acid type A receptor subunit gamma3)
- GABRP (gamma-aminobutyric acid type A receptor subunit pi)
- GABRQ (gamma-aminobutyric acid type A receptor subunit theta)
- GRIA1 (glutamate ionotropic receptor AMPA type subunit 1)
- GRIA2 (glutamate ionotropic receptor AMPA type subunit 2)
- GRIA3 (glutamate ionotropic receptor AMPA type subunit 3)
- GRIA4 (glutamate ionotropic receptor AMPA type subunit 4)
- GRIK1 (glutamate ionotropic receptor kainate type subunit 1)
- GRIK2 (glutamate ionotropic receptor kainate type subunit 2)
- GRIK3 (glutamate ionotropic receptor kainate type subunit 3)
- GRIK4 (glutamate ionotropic receptor kainate type subunit 4)
- GRIK5 (glutamate ionotropic receptor kainate type subunit 5)
- SCN10A (sodium voltage-gated channel alpha subunit 10)
- SCN11A (sodium voltage-gated channel alpha subunit 11)
- SCN1A (sodium voltage-gated channel alpha subunit 1)
- SCN2A (sodium voltage-gated channel alpha subunit 2)
- SCN3A (sodium voltage-gated channel alpha subunit 3)
- SCN4A (sodium voltage-gated channel alpha subunit 4)
- SCN5A (sodium voltage-gated channel alpha subunit 5)
- SCN7A (sodium voltage-gated channel alpha subunit 7)
- SCN8A (sodium voltage-gated channel alpha subunit 8)
- SCN9A (sodium voltage-gated channel alpha subunit 9)
